Organism: Homo sapiens
Source: Harmonizome dataset CCLE Cell Line Gene Mutation Profiles
Set type: cell line
Association: gene-cell line associations by mutation of gene in cell line
Measurement: gene mutation by hybrid capture sequencing

Genes (85):
TRIM33, MAP3K14, FRAT1, ALS2, MAMDC4, FN1, BLM, ALPK1, NCAM1, XPO4, TSC1, PIK3C2G, PAX3, PDGFRA, ADAM28, GSK3B, DDR2, HOXC11, TP53, SS18, MAML3, ERCC3, AKAP12, MEF2A, NR1H2,
RBPJ, PDE4DIP, FMN2, CARD10, IKBKB, RALGDS, STAT5A, GUCY2C, PGR, MAF, STK31, DACH1, TEC, CLTCL1, CDKN1A, CAD, PRKDC, PRP4K, TTN, CDK11B, CHIC2, MECOM, CREB3L2, KLK7, SMURF2,
RECQL4, TLK1, NPR1, NFIA, LATS2, NUP153, TMEM123, DVL1, DGKB, XPO5, FOXP1, GRIA3, HSP90B1, TAF15, AURKC, CSF1R, NSD1, DST, TRPM7, VEGFC, RPS6KL1, ILK, WEE2, FANCG, CEP43,
FGFR3, ACVR1B, HIF1A, CACNB2, MYLK, AKAP9, ITGB1, RPS6KA5, ARNT, SSU72

Gene list: NCO2
cell line derived from haematopoietic_and_lymphoid_tissue (Cancer Cell Line Encyclopedia)
